# STAT1 (signal transducer and activator of transcription 1)

Organism: Homo sapiens
Source: ChEA3 tissue library, heart
Content: genes co-expressed with the factor in samples of this tissue

Co-expressed genes (300):
RECK ANXA5 MGARP LIMA1 PRSS23 RP11-686D22.7 SPOCK1 EVA1A GSDME ADAM9 ITGB1 PRKCA CCDC80 MMP14 PKD2 PAPSS2 RP11-686D22.3 CPA4 MOV10L1 TRAM2 COL1A2 EXT2 WNK4 FANK1 COL8A1
DPP4 TMEM171 DAW1 THBS1 MYOF SEL1L3 GNG12 ATP10D TPST1 FAM3C2P ASAP2 TIMP2 TIMM8AP1 GALNT5 HEG1 CCNYL1 GBA1 APMAP CDH11 GTF2H1 LRP10 TXNRD1 CD200 CD44 EXT1
SHC3 EDIL3 MEX3B TWF1 PLBD2 DNAI3 QSOX1 LAMP2 EDA2R DOK1 GLIS3 FAP CALHM5 ANKIB1 GALNT10 LIPA TXNDC5 P4HB PDLIM2 POLH CEMIP CALU OXTR SUMF1 SPARC
SUSD1 ERGIC1 NLRP1 DEPDC7 LACC1 ANXA2 SFRP4 TOR1B MAN2B2 CBLN3 MEGF6 SH3BGRL3 GLIPR1 SLC25A43 DDAH1 NCSTN TMEM14A KRT7 ARF4 VOPP1 CERCAM BACE2 FN1 MMP2 PIGV
SLC9D1 SLC39A6 SEC24D CALD1 CCIN CTIF ANO10 MAN1B1 CCN2 F2R IKBIP LOX LOXL2 DUSP14 LTBP2 STIMATE GALNT1 SEMA4F NIBAN2 ANKRD13A UCHL1 RAI14 ITGB5 LAMP1 SLC22A23
CAPN2 PPP1R18 PLPPR2 NABP1 EHD2 PSG5 CTD-2514C3.1 RP1-199J3.5 AMOTL2 TSPAN8 SLC2A10 GBP3 BTD SNX33 SLC35B3 RP11-673E1.3 MFSD1 AP1S1 LRP12 PLOD1 MFAP5 CABLES1 CTTN SCARB2 KIF3B
NIPA1 ABCC1 SEC61A1 TMEM181 SPRED3 ATP8B1 NIPAL3 GOLGA5 BTBD19 RP11-187C18.3 ITGBL1 ANTXR1 AC090094.1 RAB11FIP5 DNASE2 SYNC MCFD2 NFASC B4GALT1 CROT MTX1LP LOXL1 SMPD1 FIG4 FSTL1
SEMA3C HHIPL1 VASN PRUNE2 BST1 GALNT2 STAT2 VPS41 MYO1B ATP2C1 SLC35B2 DDR2 SLFN12 TPBG COL1A1 CNTNAP1 SPATA31H1 LTBR SERPINE2 ARSB S100A16 ACVR1 PXDN TNFRSF10D LGALS1
MICAL2 DDB2 MDGA1 EFEMP1 KCTD8 TTC8 PRPS1 ALDH1L2 MLC1 TIGAR RPN2 TMEM237 FEZ1 ABC13-48559800H2.1 FST CACNG8 NSF PTGIS ITGA3 DCTD TMED3 FAM194C P4HA3 CAP1 RPL29P19
NPR2 NQO1 PNMA2 COL4A2 NNMT RGS4 RAC2 MYH13 PLXNA3 TOR1A CRIM1 NAGLU TRPA1 MRC2 CCDC190 LOXL3 COL4A4 ZMAT3 FAS SLC39A11 TLR4 ELOVL1 TCTA SH3RF1 RND3
EPB41L2 VAX2 STS MYO1D DIPK1A SLC66A1LP PIGG PDCD1LG2 PLOD3 LY96 ITGA5 RAB36 G6PD PON2 IRAK1 BCL2L2-PABPN1 PDIA3 NIPAL2 SHISAL1 LASP1 CTAGE1 NAGPA EMP3 TM7SF3 SUMF2
S100A3 TSSK5P UBE2Z BCAR3 ADCY7 GPRC5A FKBP9 TWSG1 KRT87P ZFYVE1 CGREF1 ERLEC1 CTAGE15 SH2D4A ACTN1 PDIA5 CLSTN1 ENTPD7 YIPF5 EVC PCDHGB5 CORO1C CLIP3 CYB561D1 FAM171B
